GO term: ditrans,polycis-polyprenyl diphosphate synthase [(2E,6E)-farnesyl diphosphate specific] activity
Species: Drosophila melanogaster
Database: Gene Ontology annotations
Description: Catalysis of the reaction: (2E,6E)-farnesyl diphosphate + n isopentenyl diphosphate = a di-trans,poly-cis-polyprenyl diphosphate + n diphosphate.
Identifier: GO:0045547
Synonyms: dehydrodolichyl diphosphate synthase activity
Parent terms: is a prenyl diphosphate synthase activity
Aspect: molecular function
Evidence codes: IBA biological aspect of ancestor; IEA electronic annotation; ISS sequence or structural similarity

Genes annotated directly (2):
- Tango14 (Transport and Golgi organization 14): contributes to, IBA | enables, IEA; ISS
- Dhdds (Dehydrodolichyl diphosphate synthase subunit): contributes to, IBA | enables, IEA; ISS
